GO term: ethanolamine transmembrane transporter activity
Species: Danio rerio
Database: Gene Ontology annotations
Description: Enables the transfer of ethanolamine from one side of a membrane to the other. Ethanolamine (2-aminoethanol, monoethanolamine) is an amino alcohol that occurs widely in living organisms as a constituent of certain types of phospholipids, such as phosphatidylethanolamine.
Identifier: GO:0034228
Synonyms: 2-aminoethanol transmembrane transporter activity; ethanolamine permease activity; monoethanolamine transmembrane transporter activity
Parent terms: is a amine transmembrane transporter activity; is a alcohol transmembrane transporter activity
Aspect: molecular function
Evidence codes: ISS sequence or structural similarity

Genes annotated directly (3):
- zgc:63569 (zgc:63569): enables, ISS
- flvcr2b (FLVCR choline and putative heme transporter 2b): enables, ISS
- flvcr2a (FLVCR choline and putative heme transporter 2a): enables, ISS
